Biliary hypoplasia
Homo sapiens, Enrichr library Rare Diseases AutoRIF Gene Lists

Set type: genes associated with a disease
Resource: https://amp.pharm.mssm.edu/geneshot/

Genes (152):
KY, INHA, LCAT, ACR, MKS1, EPCAM, KCNJ11, PKHD1, NOS3, GAL, IL10, BTC, MYC, IGF1, APOE, PTS, RELA, CCL4, DDC, SP100, NOTCH1, MAL, ALB, TG, CD19,
EPO, MTOR, ABCB4, APOB, MKI67, PHB1, RFX6, MUC2, NEUROG3, CYP1A1, PKD1, CCK, SOX9, MSH2, HLA-A, AFP, CD34, PKD2, VIP, ICAM1, AUH, PIP, POLK, MLH1, CDKN1B,
KRT7, CC2D2A, ERBB2, POLE, CAST, JAG1, EGFR, HPN, HNF1B, NOTCH2, CTNNB1, NODAL, LPA, ONECUT1, TMEM67, C3, ABCC8, RAN, CFC1, C2, C6, APCS, GAN, NOTCH3, PTGS1,
TNF, AIP, PTF1A, CD4, HBA1, PENK, HMOX1, CEACAM5, MYO5B, MUC5AC, CFTR, PTGS2, ANG, APC, HNF4A, SRI, DAO, DBT, RPGRIP1L, FAS, C5, REN, HFE, SMAD4, HGF,
MUC1, BAD, MSN, HGD, GPT, TGFB1, ATP7B, TP53, MARS1, CAD, GDA, ABCB11, PTH, CRP, ATP8B1, VPS33B, RAB11A, F2, SCT, MLN, RHD, BCR, SOX10, ITCH, PTER,
SPINK1, TTPA, HP, NUCLEOLIN, ARC, MIP, MUC6, INVS, ABO, MARCO, PDC, CCS, CDKN2A, PCNA, HBD, CETP, CD14, PDGFRB, KRAS, G6PD, KIN, SHH, COIL, AGA, ABCG8,
APOC2, SMS
